Set: neurotransmitter:sodium symporter activity
Species: Homo sapiens
Database: Harmonizome dataset GO Molecular Function Annotations 2015
Description: Catalysis of the transfer of a solute or solutes from one side of a membrane to the other according to the reaction: neurotransmitter(out) + Na+(out) = neurotransmitter(in) + Na+(in). (Gene Ontology, GO_0005328)
Link: http://amigo.geneontology.org/amigo/term/GO:0005328
Set type: molecular function

Genes (19):
- SLC6A16 (solute carrier family 6 member 16)
- SLC6A14 (solute carrier family 6 member 14)
- SLC6A9 (solute carrier family 6 member 9)
- SLC6A8 (solute carrier family 6 member 8)
- SLC6A11 (solute carrier family 6 member 11)
- SLC6A1 (solute carrier family 6 member 1)
- SLC6A20 (solute carrier family 6 member 20)
- SLC6A17 (solute carrier family 6 member 17)
- SLC6A6 (solute carrier family 6 member 6)
- SLC6A4 (solute carrier family 6 member 4)
- SLC6A7 (solute carrier family 6 member 7)
- SLC6A18 (solute carrier family 6 member 18)
- SLC6A13 (solute carrier family 6 member 13)
- SLC6A5 (solute carrier family 6 member 5)
- SLC6A3 (solute carrier family 6 member 3)
- SLC6A15 (solute carrier family 6 member 15)
- SLC6A12 (solute carrier family 6 member 12)
- SLC6A2 (solute carrier family 6 member 2)
- SLC6A19 (solute carrier family 6 member 19)
